POU1F1 human tf ARCHS4 coexpression
Homo sapiens, Enrichr library ARCHS4 TFs Coexp

Set type: genes whose expression correlates most with the named gene across public RNA-seq samples
Resource: http://amp.pharm.mssm.edu/archs4

Genes (299):
ABCD4, AC005752.10, AC006486.9, AC006509.7, AC007325.3, AC007383.6, AC023491.1, AC092573.2, AC243587.1, ACADL, ADGRG2, ADRB1, AK1, ALKBH7, ALX4, AMZ2, ANKRD26P3, APCDD1, APH1B, ARNT2, ARRB1, ARVCF, ASPM, ATL1, ATP5PF,
AUH, BAALC, BACH2, BARHL2, BARX2, BCL9, BDP1, BRD10, C11orf68, C18ORF21, C1orf122, C1orf50, C8orf44, CAPRIN1, CARMIL1, CCAR1, CCDC15, CCSER2, CD47, CD99, CDH12P4, CDK14, CDRT4, CFL1P1, CLVS2,
CMTM8, COL21A1, COMMD7, COX20, CPLANE1, CREG2, CRLF1, CSAD, CTD-2515H24.1, CTD-3105H18.5, CTDNEP1, CWF19L2, CYP4F22, CYYR1, DAPK1, DAPK3, DENND1B, DHRS12, DLGAP4, DMBX1, DOP1B, DYNC1I1, EFCAB11, EID3, EIF1AXP1,
EIF4BP9, EIF4E2P2, ENDOV, FAM110B, FAM171A1, FBXO45, FCF1P2, FGF23, FILIP1, FNBP4, FOXN2, FRG1CP, FRG1HP, FRG2, GDF6, GMFB, GPR135, GRIK2, GRP, GTF2H5, H2AC16, H2BC10, H2BC13, H2BC14, H2BC21,
H2BC3, H2BC4, H2BC5, H2BC7, HCN3, HIC2, HINT1, HMCN1, HMGB1P5, HMGN2P5, HOOK1, HOXD10, HOXD11, HOXD13, HOXD8, HOXD9, HS3ST2, HSD17B8, IGSF10, INA, JADE3, KBTBD7, KCNE3, KCNE4, KCNJ2,
KCNJ3, KDSR, KLF12, KYAT3, LBX1, LCMT2, LENG1, LENG9, LGI2, LINGO1, LIPI, LOXHD1, LRRIQ1, LRRN3, LSM10, LSM11, LSM4, MAFF, MAPK3, MCHR1, MCMDC2, MCUR1, MDFI, MEMO1, MKI67,
MNS1, MRPL1, MRPL34, MSANTD3, MT-ND3, MTATP6P1, MYO16, MYO6, NEFL, NFYAP1, NPAP1, NPM1P40, NPW, NPY5R, NRBF2P3, NRBF2P4, NRDC, NTNG1, OBSL1, OLFM3, P4HTM, PARD6G, PBDC1, PCDH7, PCDHA1,
PDZRN4, PGLS, PGM2L1, PIERCE1, PLCG2, PLGLB1, PLGRKT, POP7, PPP2R5B, PRAC1, PRDX2, PRP4K, PRR36, PRRG3, PRSS35, PTGER3, PTH2, PURG, PYROXD1, RAB1A, RALA, RASA2, RBM11, RCN1, RGL1,
RIMBP3, RNF8, RP11-108K3.5, RP11-216N21.2, RP11-231P20.2, RP11-255H23.2, RP11-255I10.1, RP11-256K7.1, RP11-267J23.4, RP11-303G3.6, RP11-313J2.1, RP11-325O24.5, RP11-369K16.1, RP11-468H14.1, RP11-542C16.2, RP11-927P21.5, RP11-94D20.1, RP13-16H11.9, RP13-235E23.1, RP3-399J4.2, RP5-1099D15.1, RP5-988G15.1, RPL21P112, RPL21P13, RPL3P11,
RPS17, RPS17P1, RPS20P25, RPS6KA6, RPS7P6, RPSAP55, RTL8A, SCOC, SCX, SEC11C, SEMA6C, SERTM1, SHC3, SHISA6, SKOR2, SLC25A24, SLC35G5, SLC4A7, SLK, SMARCD3, SMIM14, SNX18, SPIN2B, STAG2, STEAP1,
STK39, STPG2, SYT11, SYT2, TCEAL4, TEX29, TLL1, TMEM114, TMEM200C, TMF1, TMPO, TNFAIP6, TOGARAM1, TOP1, TPT1P1, TPTE2, TRIM32, TRIM52, UBA52P6, UBXN2B, UGT3A2, UQCR10, USP33, VAX1, VEGFD,
VPS37B, XAGE1B, XKR4, XRN1, YAE1, YAF2, YBX1, YES1, ZC3H13, ZC3HAV1L, ZDHHC1, ZFHX4, ZFP69, ZFP91-CNTF, ZIM2, ZMAT4, ZNF274, ZNF302, ZNF532, ZNF592, ZNF704, ZNF962P, ZNHIT1, ZSWIM5
